Organism: Homo sapiens
Source: Gene Ontology annotations
Aspect: molecular function
Evidence codes: IBA biological aspect of ancestor; IDA direct assay; IEA electronic annotation; IMP mutant phenotype

Genes annotated directly (1):
- PHPT1: enables, IDA PMID:16219293; IMP PMID:18796614; IDA PMID:19138678; IDA PMID:20501872; 2 more

GO term: protein histidine phosphatase activity
Catalysis of the reaction: protein histidine phosphate + H2O = protein histidine + phosphate.
Identifier: GO:0101006
Parent terms: is a phosphoprotein phosphatase activity; is a hydrolase activity, acting on phosphorus-nitrogen bonds
